# Bone marrow_CT2_CD16 monocyte

Organism: Homo sapiens
Source: Harmonizome dataset HuBMAP ASCT+B Annotations
Set type: cell type
Association: gene-cell type associations from curated genetic association studies
Measurement: association by various assays and literature curation

Genes (12):
CD14, CD300E, CD34, CD38, CXCL16, FCGR3A, HES4, IFITM3, KIT, LST1, MME, MS4A7

Link: http://purl.obolibrary.org/obo/CL_0002396
